CTD Gene-Chemical Interactions
Organism: Homo sapiens
Source: Harmonizome
Chemical-gene interactions curated from literature

MAPK1, MAPK3 (L 759656)
PTGS1 (1-((4,5-bis(4-methoxyphenyl)-2-thiazoyl)carbonyl)-4-methylpiperazine)
UGT1A1, UGT1A3, UGT1A7, UGT1A9, UGT2B7 (ethyl 2-(4-chlorophenyl)-5-(2-furyl)-4-oxzoleacetate)
ALOX12 (N-benzyl-N-hydroxy-5-phenylpentamide)
CCND1, CDC6 (9-methoxy-2-methylellipticinium acetate)
TP53 (dibenzo(a,e)pyrene; An ortho- and peri-fused polycyclic arene that has formula C24H14. (Chemical Entities of Biological Interest Ontology, CHEBI_82442))
CYP19A1, HSD17B1, KDR, NR1I2, VEGFA (2,3-bis(3'-hydroxybenzyl)butyrolactone)
MAOB (6-methoxy-3-(4-methylphenyl)coumarin)
ALOX5 (L 708714)
INS, NOS3, VEGFA (indapamide, perindopril drug combination)
F2R (seryl-arginyl-leucyl-leucyl-argininamide)
NQO1 (2,5-dimethyl-3,6-diaziridinyl-1,4-benzoquinone)
HMOX1, HSPB1 (Cardiotonic Agents)
UGT2A1 (1,2-dihydro-1,2-dihydroxy-5-methylchrysene)
CYP1A1, CYP1A2 (Flavoring Agents)
DHRS3, NR3C2 (7-propyl spirolactone)
AHR (1-methylbenz(a)anthracene)
AHR, CYP1A1, MAPK14, PARP1 (indeno(1,2,3-cd)pyrene; A pyrene that has formula C22H12. (Chemical Entities of Biological Interest Ontology, CHEBI_82335))
AHR (1-nitrobenzo(a)pyrene)
IL10, NFKBIA, RELA, TNF (methyl palmitate; A fatty acid methyl ester that has formula C17H34O2. (Chemical Entities of Biological Interest Ontology, CHEBI_69187))
GSTP1, MAPK8 (DLJ14 compound)
HMOX1, KEAP1, NFE2L2, NQO1 (2-(pro-1-ynyl)-5-(5,6-dihydroxypenta-1,3-diynyl)thiophene)
NOS3 (N-(4-O-(2-methoxy,phenoxyethylaminobutyl)-3-methoxybenzyl)nonamide)
ADRB1, ADRB2, ADRB3 (N-(3-hydroxy-1-(naphthalen-1-yl)-1,8,11-trioxa-5-azatridecan-13-yl)-6-(2-(2-(4,4-difluoro-4,4a-dihydro-5-(thiophen-2-yl)-4-bora-3a,4a-diaza-s-indacene-3-yl)vinyl)phenoxyacetamido)hexanamide)
ABCB1 (CJY compound)
DLD (S-pentachlorobuta-1,3-dien-yl-cysteine)
ATP6V1B2, FSHB, LHB (LHRH, Ala(6)-Gly(10)-ethylamide-)
DRD1, DRD2, HTR1A, HTR2A, HTR2C (2-chloro-11-(4-methyl-1-piperazinyl)-5H-dibenzo(b,e)(1,4)diazepine)
CYP2S1 (9,10-dihydrobenzo(a)pyrene)
ACACA, ACACB, PRKAA1, PRKAA2, SIRT1, STK11 (6,8-diallyl 5,7-dihydroxy 2-(2-allyl 3-hydroxy 4-methoxyphenyl)1-H benzo(b)pyran-4-one)
